# JUN kinase phosphatase activity

Organism: Mus musculus
Source: Gene Ontology annotations
Aspect: molecular function
Evidence codes: IBA biological aspect of ancestor; IDA direct assay

Catalysis of the reaction: JUN kinase serine/threonine/tyrosine phosphate + H2O = JUN kinase serine/threonine/tyrosine + phosphate.

Genes annotated directly (1):
- Dusp19 (dual specificity phosphatase 19): enables, IDA PMID:11959861; IBA

Identifier: GO:0008579
Parent terms: is a protein tyrosine/serine/threonine phosphatase activity
